# ZNF581 (zinc finger protein 581)

Organism: Homo sapiens
Source: ChEA3, GTEx co-expression library
Content: the 300 genes whose expression follows the factor's most closely across GTEx samples

Co-expressed genes (300):
RNF113A, POLR1H, BACC1, C14orf93, ISY1, ZNF524, UXT, ZNF526, PGLS, RFXANK, ABT1, APBA3, BRMS1, BORCS6, GNB1L, INTS4, CCDC22, EXOSC1, FKBPL, RAB8A, NFKBIL1, PPP4C, NME6, MOB3A, TBC1D22A,
NOA1, TRADD, ZNF394, BLOC1S3, PPCDC, GMEB1, BCL2L12, GEMIN7, HDAC3, NRM, NAIF1, ZDHHC24, RNASEK, TTC9C, ZNF586, UBALD2, NSUN5, RAC2, STX5, CCDC174, NUTM2B-AS1, WRAP53, MEF2B, LRRC57, DOK1,
HAUS4, DCLRE1C, RPL18A, CNN2, ZNF282, BBC3, SP110, NOB1, HDAC10, PRELID1, PYCARD, CXorf38, ARID3A, ELF4, BAX, ZDHHC12, CD99P1, RNF135, RFC2, RPL13AP5, EIF3D, BLOC1S4, IL10RB, CLP1, NR2C2AP,
CASP4, AXIN1, TMEM179B, RHOG, CHTF8, MED11, SCNM1, DARS1-AS1, LSM2, TMEM187, LSP1, IRF2, IL2RG, CLIC1, SH3BGRL3, TEPSIN, NAPA-AS1, MAN2B1, APOBEC3F, ADPRM, MXD3, ZNF490, DEF6, SART1, SMARCAL1,
C6orf47, TRNAU1AP, TRIM21, VIPAS39, RUFY1, STX10, ARPC4, NCF1, TRABD, TGFB1, RBMX2, PCGF1, MICB, HTRA2, BIN3, TMPPE, PDE6G, NOP10, VTI1A, GPSM3, APOBEC3D, SNX20, NCF1C, TAF12, IGBP1,
BATF, EIF3F, ZNF296, CDC26, TREX1, CTU1, PUSL1, GRK6, WAS, RPS2, LINC00528, TSEN34, SEPTIN1, SH3BP1, ANXA2R, ZNF787, SWSAP1, NKAP, DNAJC17, ACAP1, PPP1R18, ARHGAP30, FADD, DENND1C, FERMT3,
TMEM102, TRIM25, QTGAL, RINL, GPR132, ADAT3, CRTC2, ASB16-AS1, GPR108, PSMD9, SASH3, FXYD5, ZNF408, PTPN6, RACK1, ATG7, IRAK4, GMIP, RMC1, ZNF277, INTS15, SDF2, NCF1B, CSK, APEX2,
FBXO46, STK16, HCST, PLP2, XKR8, CYREN, LAT2, CSTF1, ZCCHC7, MYO1G, RAB24, RBM22, ACSF3, NMI, ZNF341, CD37, VAV1, WRAP73, INTS5, CD300A, SHKBP1, MED6, TMEM60, TNIP1, ELOA-AS1,
RGS10, POLR1D, LINC00324, LTA4H, GNGT2, AP5Z1, GNB2, RIN3, AGTRAP, PATL1, SLC15A4, LINC01841, IGFLR1, TIRAP, CNPY3, UTP14A, PSTPIP1, RAB35, SPSB3, DEDD2, TOP3A, LAPTM5, DAXX, RGS19, YDJC,
ZNF557, AGO2, PPM1N, RPL29, RAB3D, EIF2S3, PTPN22, RHBDF2, HPS6, APOBEC3G, MED18, SIT1, VMA12, PSMB9, THG1L, FBXO6, PIK3CD, TKT, MATN1-AS1, AP5B1, SHISAL2A, CYTIP, BUD13, COTL1, PIGC,
CDA, RPL23A, TBC1D10C, PSME1, CCDC71, CFP, SHLD1, SLX1A, IL12RB1, PVT1, ZMAT5, ZDHHC18, ADAM8, TCIRG1, MVB12A, CORO1A, PIGB, PRKD2, RHOF, TFAP4, TRAF3IP3, YJU2, FGD3, VASP, CARS2,
LSM12, RPIA, MYD88, EIF1AD, HBA2, ADCY7, TLR9, CWF19L1, ITGB2-AS1, RAMAC, FBL, NOD2, HBB, SH2B2, WDR83OS, TEN1, USP3, ALG6, PTGER2, CCDC97, GRAP2, TUT7, PRR14, NRROS, STXBP2
